GO term: positive regulation of cholesterol storage
Species: Mus musculus
Database: Gene Ontology annotations
Description: Any process that increases the rate or extent of cholesterol storage. Cholesterol storage is the accumulation and maintenance in cells or tissues of cholesterol, cholest-5-en-3 beta-ol, the principal sterol of vertebrates and the precursor of many steroids, including bile acids and steroid hormones.
Identifier: GO:0010886
Parent terms: is a positive regulation of lipid storage; is a regulation of cholesterol storage
Regulates: positively regulates cholesterol storage
Aspect: biological process
Evidence codes: IBA biological aspect of ancestor; IEA electronic annotation; IMP mutant phenotype; ISO sequence orthology; ISS sequence or structural similarity

Genes annotated directly (7):
- Msr1 (macrophage scavenger receptor 1): involved in, IMP PMID:12376530; IBA
- Lpl (lipoprotein lipase): involved in, IEA; ISO
- Apob (apolipoprotein B): involved in, IEA; ISO
- Scarb1 (scavenger receptor class B, member 1): involved in, IEA; ISO; ISS PMID:9211901
- Cd36 (CD36 molecule): involved in, IMP PMID:12376530
- Ehd1 (EH-domain containing 1): involved in, IMP PMID:17451652
- Srebf2 (sterol regulatory element binding factor 2): acts upstream of, ISO | involved in, IBA
